post-translational protein targeting to endoplasmic reticulum membrane
Candida albicans SC5314, Gene Ontology annotations

The targeting of proteins to a membrane that occurs after their translation. Some secretory proteins exhibit posttranslational transport into the endoplasmic reticulum (ER) lumen: they are synthesized in their entirety on free cytosolic ribosomes and then released into the cytosol, where they are bound by chaperones which keep them in an unfolded state, and subsequently are translocated across the ER membrane.

Identifier: GO:0006620
Synonyms: posttranslational endoplasmic reticulum membrane targeting; posttranslational endoplasmic reticulum protein-membrane targeting; posttranslational protein endoplasmic reticulum membrane targeting; posttranslational protein targeting to endoplasmic reticulum membrane; posttranslational protein targeting to ER membrane; SRP-independent endoplasmic reticulum protein-membrane targeting
Parent terms: is a protein targeting to membrane; is a protein targeting to ER
Child terms with annotated genes: post-translational protein targeting to membrane, translocation (6)
Aspect: biological process
Evidence codes: IBA biological aspect of ancestor

Genes annotated directly: involved in, IBA (4):
- SGT2 (Sgt2p)
- SEC63
- CAALFM_C109280WA (uncharacterized protein)
- CAALFM_C703830CA (uncharacterized protein)

Further genes annotated to more specific terms (6):
- CAALFM_C306750WA (translocon subunit)
- CAALFM_C404440WA (Sec63 complex subunit)
- CAALFM_CR01490CA (Arf family guanine nucleotide exchange factor)
- SEC61 (translocon subunit)
- SEC62 (Sec63 complex subunit)
- SSH1 (Ssh1p)
